Diphenhydramine
Homo sapiens, Harmonizome dataset DrugBank Drug Targets

An ether that is the benzhydryl ether of 2-(dimethylamino)ethanol. It is a H1-receptor antagonist used as a antipruritic and antitussive drug. (Chemical Entities of Biological Interest Ontology, CHEBI_4636)

Link: http://www.drugbank.ca/drugs/DB01075
Set type: drug
Association: protein-drug associations by manual literature curation
Measurement: association by literature curation

Genes (7):
- SLC22A1 (solute carrier family 22 member 1)
- CYP2B6 (cytochrome P450 family 2 subfamily B member 6)
- CYP2C18 (cytochrome P450 family 2 subfamily C member 18)
- HRH1 (histamine receptor H1)
- PTGS1 (prostaglandin-endoperoxide synthase 1)
- SLC22A2 (solute carrier family 22 member 2)
- SLC22A5 (solute carrier family 22 member 5)
